Gene list: Legg-Calve-Perthes disease
Species: Homo sapiens
Database: Enrichr library Rare Diseases AutoRIF Gene Lists
Set type: genes associated with a disease
Resource: https://amp.pharm.mssm.edu/geneshot/

Genes (83):
ACP5, ACR, AFP, AHR, ANG, APC, ARC, ARSB, BAD, BAX, BCL2L12, BCR, BMP2, BOK, C2, C3, C5, C6, C7, CAD, CASP3, CASP8, CASP9, CAST, CBS,
CD14, CD4, CGA, COIL, COL2A1, CPO, CRP, CSMD3, EBP, EMD, EPO, FAP, FAS, FBN1, FH, FRY, GALE, GALNS, GPI, HIF1A, IDE, IGF1, IGFBP3, IL1B, IL6,
KY, LARS1, LAT, MAL, MARCO, MOS, MRAS, MSC, MSN, MTHFR, OAT, POLE, PTH, RASA1, REN, RHO, SCD, SHD, SOD2, SOX10, SOX9, SPR, SRI, SRY, TFPI,
TLR2, TLR4, TLR9, TNF, TNFRSF11B, TPO, TRPS1, TTPA
